microRNA set: T-helper 1 cell differentiation (GO:0045063)
Species: Mus musculus
Database: miEAA, GO Annotations indirect mature

microRNAs (39):
mmu-miR-466e-5p, mmu-miR-466d-5p, mmu-miR-290a-5p, mmu-miR-30e-5p, mmu-miR-26b-5p, mmu-miR-142a-3p, mmu-miR-30d-5p, mmu-miR-297c-5p, mmu-miR-140-5p, mmu-miR-362-3p, mmu-miR-149-5p, mmu-miR-30b-5p, mmu-miR-1198-5p, mmu-miR-449a-5p, mmu-miR-151-5p, mmu-miR-376b-3p, mmu-miR-675-3p, mmu-miR-466a-5p, mmu-miR-292a-5p, mmu-miR-216a-5p, mmu-miR-1187, mmu-miR-146a-5p, mmu-miR-466k, mmu-miR-30c-5p, mmu-miR-466i-5p,
mmu-miR-466p-5p, mmu-miR-297b-5p, mmu-miR-329-3p, mmu-miR-466i-3p, mmu-miR-24-3p, mmu-miR-30a-5p, mmu-miR-212-3p, mmu-miR-876-3p, mmu-miR-216b-5p, mmu-miR-1188-5p, mmu-miR-384-5p, mmu-miR-466l-5p, mmu-miR-511-3p, mmu-miR-297a-5p
